# mature b-cell neoplasm

Organism: Homo sapiens
Source: Harmonizome dataset DISEASES Text-mining Gene-Disease Association Evidence Scores
Set type: disease
Association: gene-disease associations from automated text-mining of biomedical literature
Measurement: association by text-mining

Genes (661):
MAEA, MYC, RFXANK, CD79A, BCL6, PDLIM7, CD38, CD19, B2M, MAG, CD40, TP53, CD58, IL6, NCAM1, SH2D1A, MAPRE2, CD22, AICDA, CCND1, CD5, CD4, PCSK5, CADM1, GNG8,
RBPJ, SDC1, CXCR5, CCND3, BCL2, BCR, IRF4, TPP2, BCL2L11, CDKN2A, COLQ, IL2, MAFB, FGR, FGFR3, CD40LG, PAX5, ICAM1, IFNA1, ID3, BCL2L1, THY1, IGLV7-43, HRAS, ITGA5,
CD27, IGHV3-9, VPREB3, CD79B, CCND2, HLA-B, ITGAL, PTPRC, MAF, IGHV1-2, SLC35B2, TCL1A, PRDM1, MYBL1, CD44, NUP153, DMBT1, IL11, LYN, CCDC112, IL10, CKS1B, IGHD3-10, NXPE2, MAGEC1,
PARP1, CD37, CASP3, CASP8, CCT6B, HYLS1, ZNF185, TFRC, IGHV4-39, HLA-A, NFKBIA, IL6R, BIRC3, CCL3, CHL1, PNMA6A, SOX11, FGF2, GPATCH4, PPEF1, CD34, SYK, CD52, DKK1, REL,
BATF, TNFRSF13C, P4HA3, GNA13, C1QBP, MYD88, STX1B, SMUG1, POU2AF1, BIRC5, ALB, NXPE4, STAT3, LRP12, SERPINA9, ABL1, BRD4, OTUD7B, SPACA3, MDM2, IGHV3-64, NUMBL, H3-7, TGFB1, MEF2D,
IL4, MED26, PCDHA2, H3-3A, H3-3B, IL1B, ITGA4, FASLG, BCL7C, CD74, ZNF292, CXCL9, ELK3, NAB2, FMO4, ALPG, ALPP, ALPL, CD33, PAX2, CD24, TNFSF13B, BIRC2, F8, ANXA5,
BAX, MSC, SCAF4, HLA-DMB, ZCCHC7, CDKN1A, PBK, CASP9, C20orf144, DAP, B3GAT1, DNTT, EFNA5, MIR17, TNF, CYLC2, CD70, MYB, IGHV3-74, PAG1, POLM, XBP1, FCER2, ZNF385B, TUB,
DUX4L9, DUX4L4, MIP, SLAMF1, MEGF9, ACP3, TSPAN33, INA, MNDA, AKT1, IGHV5-51, CD9, TCF3, FN1, LTA, IGF1, BGLAP, RB1, ANG, CCR7, IGHV3-7, TMEM51, FADD, CXCL13, MAGEA1,
CD200, AKAP11, VEGFA, P3H4, LYZ, FUT4, SALL3, TENT5C, E2F2, IL2RA, LCK, FOXP1, ASRGL1, NOTCH1, CD55, ATG13, HLA-C, MIB1, BCL3, DUT, MAGEA4, PIF1, IGKC, SMAD1, GCSAM,
VWF, ALK, TNFSF8, RCBTB2, SF3B4, PRPF40B, CGRRF1, ZHX2, PSME2, CD80, TRADD, TNFSF10, LGALS7, CDK1, FAS, CD59, RPL22, JUN, PSMB10, JAK1, CD86, HDAC9, MDM4, IRF7, RAB11B,
RAB3IL1, RIGI, SORCS3, RAG1, CDK2, XIAP, RBL2, SPAG9, NPRL3, MKI67, PAFAH1B2, ETV7, CD68, CAMK1, RAG2, P4HA1, DNMT3B, CRP, GYPA, NSMCE2, DUSP5, CDKN2B, P3H2, ODF2, IL12RB2,
MTOR, AJAP1, UBP1, IGHA1, TF, SKAP1, SSX1, SGPL1, PRP4K, SMARCAD1, MALT1, LYL1, MTMR11, BACH2, FGFR1, TLK1, NLRP4, ZNF347, TMEM132D, NBPF8, AGO2, KPNA3, CHST7, FCRL5, NT5E,
FMNL3, SRC, PGM3, TERF1, RPLP2, ICAM2, TLR9, KAT2A, STAT6, CDK4, JCHAIN, CD69, MAP4K5, DUSP16, FOS, COG8, NRAS, CKAP2, NELL2, ERVW-1, STK4, CCNB3, CR2, DAPK1, SSX5,
KRAS, FOXP4, IRF3, IKZF1, B3GALNT1, MIR146A, IGH, SAMSN1, MAPK14, P4HA2, PAK5, MAZ, CD7, CTRL, IFNB1, TRAC, CDKN1B, IL1A, USHBP1, IGLV6-57, DHFR, TRAF1, CXXC4, ENC1, PLCG1,
PSMC1, PRKD3, HSPA4, TNFSF11, MAGEA3, COLEC10, PLK4, RELB, IFT57, ZBTB20, PHYH, STX1A, SLC6A4, SRPX, VIL1, SIGLEC10, DICER1, CANX, ATF6, GPR15, TNFRSF17, STAT1, HSP90AB1, YY1, FMNL2,
MLC1, DUX4L8, BMPER, CCNH, BIK, CSNK2A1, LPO, SSBP1, PTPN6, P4HB, NBEA, CHKA, HLA-G, PPP1R14A, JPT2, MIR93, FMNL1, MICA, TOP1, ERN1, TNFRSF1A, NAT8, TNFRSF11B, NKX1-1, MYCL,
IRF2, RANGAP1, NGFR, IRAG2, BCL10, APC2, NUMB, ITK, CHST2, GPT, RAB40AL, HIVEP2, EIF4EBP1, FYN, RPL34, NFKBIB, CD46, RPS3, ATR, KLRK1, RNF115, TAAR1, ARHGAP32, PRKDC, HLA-E,
AURKA, IDH1, OSM, NOP56, KITLG, MCC, AURKB, CXCL10, ANGPT2, IFNA21, RANBP1, MAGEA12, CD8A, DAAM2, IRAK4, CD81, HSPD1, KMT2A, ANGPT1, PLXND1, NME2, CREB1, SELENOW, IL4R, SERPINA4,
MIR203A, SLC3A2, MAP3K12, CASP10, CTSC, IFNA17, H4C1, H4C8, H4C9, H4C3, H4C11, H4C2, H4C4, H4C5, H4C15, H4C12, H4C6, H4C14, CLDN6, MAGEA10, NUAK1, SPA17, PAAF1, LY9, TNR,
PDIA6, FOXP3, CAPRIN2, ENPP3, ITIH3, UNK, OAF, PPP4C, LRRC4C, DACH1, PRG1, MRC2, ITGAM, CKS2, CNTN3, IER3, AGAP2, MIRLET7E, SFRP2, EGLN1, PLXNA1, TRIM27, ENPP1, MIRLET7D, PAPSS1,
SPP1, NID2, PRX, DNA2, DCAF6, CTAG2, TFPI, ACP2, BNIP3, ADAMTS2, CYP2B6, SSX4, SSX4B, BAGE2, IL1RN, MDC1, AKAP17A, IL3, ASPN, CLTC, BIN1, MIR223, BMP6, STK24, CDKN2C,
MYEOV, OFD1, UBE2I, CPEB1, ENG, AQP1, AKAP12, ZBTB48, GRIK4, ABHD14A, HSP90AA1, HAS1, LY6E, COL18A1, CASP14, RGCC, H4C13, H4C16, KPNA1, POT1, NFKBIE, LRPAP1, PTPRJ, PLOD2, THUMPD1,
LCP2, CARTPT, FHIT, HIF3A, ATM, TFEC, ANPEP, FCRL4, DPAGT1, DIAPH2, TAPBP, SNED1, DIRAS3, EBI3, ZNF365, STN1, PORCN, SMARCA4, PI3, DNM2, DOK1, CD200R1, TINF2, FTCD, ATL2,
KLB, IMMT, DLEU2L, SSB, SOST, HSPE1, NODAL, CD48, RALB, PLAC1, SERPINF1, BORA, CACNB4, STAT2, MIXL1, RAP2A, CLEC12A, CCR1, CNOT1, TNFRSF10D, GADD45G, RPA2, MARK2, CD47, CLC,
CXCR4, H1-2, ZIC3, BUB1B, FZD10, CFLAR, PPBP, TREH, SFRP5, KRT75, CDK5R1, IRAK1, LONP1, TNFAIP2, WNT6, BCOR, MTO1, DAAM1, PREB, PLK3, MIR98, ARID1A, SKP2, SESN2, DAB2,
DIABLO, DIAPH1, SPI1, GPR162, NELL1, ITGB1, BST2, THEM4, RAP1A, RBSN, SP1, TNFRSF10C, TAGLN2, MPZ, TRAF3, NFAT5, MCM2, RIPK1, CCNE2, OAT, LMNB1, EGLN3, PPIB, MAX, GPER1,
LDHC, MMAB, PKN1, ME3, HDAC4, BCL9, PNP, RAP1B, IL7R, CHMP2A, DUX4L6
